Disease: hypochromic anemia
Species: Mus musculus
Database: Alliance of Genome Resources disease annotations
Description: An anemia that is characterized by a decrease in the ratio of the weight of hemoglobin to the volume of the erythrocyte. As a result, the red cells have an area of central pallor which is increased in size. The leading cause is iron deficiency.
Identifier: DOID:11759
Synonyms: chloroses; chlorosis; hypochromic anemias
Parent terms: is a anemia
Child terms with annotated genes: hypochromic microcytic anemia (26)
Evidence codes: IEA electronic annotation

Associated genes (1):
- Slc11a2 (solute carrier family 11 (proton-coupled divalent metal ion transporters), member 2): implicated via orthology, IEA based on SLC11A2 (Hsa), Slc11a2 (Rno)

Further genes annotated to more specific terms (25):
Alas2, App, Atp7a, C1qa, Crp, Cst3, Fn1, Gpx1, Gsr, Hamp, Hamp2, Hfe, Hp, Il6, Ireb2, Itga2, Kat5, Mb, Pon1, Slc11a1, Slc40a1, Slc4a1, Tfrc, Tnf, Trf
